Cell type: Mesoderm, Epiblast stem cells
Species: Mus musculus
Database: singleCellBase
Papers: A single cell transcriptional portrait of embryoid body differentiation and comparison to progenitors of the developing embryo
Tissue: Epiblast stem cells

Markers, PMID 30118958 (2):
Eomes, Mixl1
